Organism: Homo sapiens
Source: miEAA, GO Annotations indirect mature

microRNAs (107):
- hsa-miR-627-3p
- hsa-miR-330-3p
- hsa-miR-3159
- hsa-miR-766-3p
- hsa-miR-431-5p
- hsa-miR-107
- hsa-miR-143-3p
- hsa-miR-135b-5p
- hsa-miR-206
- hsa-miR-204-5p
- hsa-miR-10b-5p
- hsa-miR-4778-3p
- hsa-miR-32-5p
- hsa-miR-374b-5p
- hsa-miR-3179
- hsa-miR-6512-3p
- hsa-miR-3202
- hsa-miR-4747-5p
- hsa-miR-335-5p
- hsa-miR-124-3p
- hsa-miR-214-3p
- hsa-miR-30b-5p
- hsa-miR-375-3p
- hsa-miR-429
- hsa-miR-4309
- hsa-miR-6720-5p
- hsa-miR-6875-3p
- hsa-miR-3198
- hsa-miR-29a-3p
- hsa-miR-7-5p
- hsa-miR-6869-5p
- hsa-miR-25-3p
- hsa-miR-5196-5p
- hsa-miR-92b-3p
- hsa-miR-576-3p
- hsa-miR-4740-3p
- hsa-miR-924
- hsa-miR-6849-3p
- hsa-miR-103a-3p
- hsa-miR-296-3p
- hsa-miR-135a-5p
- hsa-miR-129-5p
- hsa-miR-145-5p
- hsa-miR-215-5p
- hsa-miR-877-3p
- hsa-miR-4327
- hsa-miR-1236-3p
- hsa-miR-211-5p
- hsa-miR-1237-3p
- hsa-miR-624-3p
- hsa-miR-5584-3p
- hsa-miR-200c-3p
- hsa-miR-767-5p
- hsa-miR-558
- hsa-miR-452-3p
- hsa-miR-6722-5p
- hsa-miR-4793-3p
- hsa-miR-1289
- hsa-miR-374a-5p
- hsa-miR-363-3p
- hsa-miR-508-5p
- hsa-miR-15a-5p
- hsa-miR-663a
- hsa-miR-128-3p
- hsa-miR-34a-5p
- hsa-miR-369-3p
- hsa-miR-130a-3p
- hsa-miR-200b-3p
- hsa-miR-4803
- hsa-miR-6832-3p
- hsa-miR-500a-3p
- hsa-miR-3663-3p
- hsa-miR-770-5p
- hsa-miR-744-5p
- hsa-miR-24-3p
- hsa-miR-26b-5p
- hsa-miR-623
- hsa-miR-181d-3p
- hsa-miR-152-3p
- hsa-miR-7703
- hsa-miR-1305
- hsa-miR-563
- hsa-miR-3158-5p
- hsa-miR-3135b
- hsa-miR-5692c
- hsa-miR-5691
- hsa-miR-29c-3p
- hsa-miR-4755-5p
- hsa-miR-1248
- hsa-miR-6885-3p
- hsa-miR-380-5p
- hsa-miR-367-3p
- hsa-miR-8084
- hsa-miR-6868-3p
- hsa-miR-137-3p
- hsa-miR-4294
- hsa-miR-92a-3p
- hsa-miR-2054
- hsa-miR-192-5p
- hsa-miR-548c-3p
- hsa-miR-5006-3p
- hsa-miR-6826-3p
- hsa-miR-3940-3p
- hsa-miR-6165
- hsa-miR-6805-3p
- hsa-miR-5692b
- hsa-miR-4433b-3p

microRNA set: negative regulation of response to cytokine stimulus (GO:0060761)
